HP_MATERNAL_TERATOGENIC_EXPOSURE
Homo sapiens, MSigDB 2026.2.Hs, Human Phenotype Ontology

Maternal teratogenic exposure. A medical history of exposure of the mother of a child or fetus to a teratogenic substance during pregnancy. [https://orcid.org/0000-0002-6410-0882]

Exact source: HP:0011438

Members (5):
IRF6 MSX1 NECTIN1 TAF11 TP63
